regulation of bone resorption
Homo sapiens, miEAA, miRPathDB GO Biological process mature

microRNAs (7):
- hsa-miR-223-3p
- hsa-miR-133a-5p
- hsa-miR-135a-5p
- hsa-miR-203a-3p
- hsa-miR-125b-1-3p
- hsa-miR-146a-5p
- hsa-miR-23b-3p
